Organism: Saccharomyces cerevisiae S288C
Source: Gene Ontology annotations
Aspect: biological process
Evidence codes: IMP mutant phenotype; IPI physical interaction

Genes annotated directly (5):
- GZF3 (Gzf3p): involved in, IPI with GAT1 PMID:19380492
- PTP2 (tyrosine protein phosphatase PTP2): involved in, IMP (part of cellular hyperosmotic response; has input HOG1) PMID:10817757
- FAR1 (cyclin-dependent protein serine/threonine kinase inhibiting protein FAR1): involved in, IMP (has input CDC24) PMID:10655592
- SDS22 (type 1 protein phosphatase-activating protein SDS22): involved in, IMP PMID:11801737
- WTM1 (transcriptional modulator): involved in, IMP (has input RNR4; has input RNR2) PMID:16452505

GO term: maintenance of protein location in nucleus
Any process in which a protein is maintained in the nucleus and prevented from moving elsewhere. These include sequestration within the nucleus, protein stabilization to prevent transport elsewhere and the active retrieval of proteins that escape the nucleus.
Identifier: GO:0051457
Synonyms: maintenance of nuclear protein localization; maintenance of protein location in cell nucleus
Parent terms: is a maintenance of protein localization in organelle; part of protein localization to nucleus
